Disease: cardiofaciocutaneous syndrome 4
Species: Mus musculus
Database: Alliance of Genome Resources disease annotations
Description: A cardiofaciocutaneous syndrome that has material basis in heterozygous mutation in the MAPK2K2 gene on chromosome 19p13.3.
Identifier: DOID:0111463
Synonyms: CFC4; MAP2K2-RELATED CONDITION
Parent terms: is a autosomal dominant disease; is a cardiofaciocutaneous syndrome
Evidence codes: IEA electronic annotation

Associated genes (1):
- Map2k2 (mitogen-activated protein kinase kinase 2): implicated via orthology, IEA based on MAP2K2 (Hsa)
